# CYP4F11

Organism: Homo sapiens
Source: Harmonizome dataset Pathway Commons Protein-Protein Interactions
Set type: interacting protein
Association: protein-protein associations from low-throughput or high-throughput protein-protein interaction data
Measurement: association by data aggregation

cytochrome P450, family 4, subfamily F, polypeptide 11. This gene, CYP4F11, encodes a member of the cytochrome P450 superfamily of enzymes. The cytochrome P450 proteins are monooxygenases which catalyze many reactions involved in drug metabolism and synthesis of cholesterol, steroids and other lipids. This gene is part of a cluster of cytochrome P450 genes on chromosome 19. Another member of this family, CYP4F2, is approximately 16 kb away. Alternatively spliced transcript variants encoding the same protein have been found for this gene. [provided by RefSeq, Jul 2008] (NCBI Entrez Gene Database, 57834)

Genes (3):
- HNF4A (hepatocyte nuclear factor 4 alpha)
- POT1 (protection of telomeres 1)
- UBC (ubiquitin C)

Link: http://www.ncbi.nlm.nih.gov/gene/57834
